Gene set: hair
Species: Homo sapiens
Database: Harmonizome dataset TISSUES Curated Tissue Protein Expression Evidence Scores
Description: 1: A slender threadlike outgrowth of the epidermis of an animal; especially: one of the usually pigmented filaments that form the characteristic coat of a mammal. 2: The hairy covering of an animal or a body part; especially: the coating of hairs on a human head. (BRENDA Tissue and Enzyme Source Ontology, BTO_0001501)
Set type: tissue
Association: protein-tissue associations by integrating evidence from manual literature curation
Measurement: association by literature curation

Genes (91):
- ANGPTL4 (angiopoietin like 4)
- KRT31 (keratin 31)
- DZANK1 (double zinc ribbon and ankyrin repeat domains 1)
- KLF2 (KLF transcription factor 2)
- KRT35 (keratin 35)
- KRTAP21-1 (keratin associated protein 21-1)
- KRTAP13-4 (keratin associated protein 13-4)
- KRTAP5-11 (keratin associated protein 5-11)
- VPS25 (vacuolar protein sorting 25 homolog)
- KRTAP20-1 (keratin associated protein 20-1)
- BNIP3L (BCL2 interacting protein 3 like)
- KRTAP5-1 (keratin associated protein 5-1)
- KRT75 (keratin 75)
- TSC22D3 (TSC22 domain family member 3)
- AIG1 (androgen induced 1)
- RNF31 (ring finger protein 31)
- KRTAP5-8 (keratin associated protein 5-8)
- ELP5 (elongator acetyltransferase complex subunit 5)
- CCDC80 (coiled-coil domain containing 80)
- TMEM9 (transmembrane protein 9)
- PRELID1 (PRELI domain containing 1)
- KRTAP10-12 (keratin associated protein 10-12)
- KRTAP10-2 (keratin associated protein 10-2)
- KRTAP10-9 (keratin associated protein 10-9)
- EIF2AK1 (eukaryotic translation initiation factor 2 alpha kinase 1)
- LITAF (lipopolysaccharide induced TNF factor)
- DDR2 (discoidin domain receptor tyrosine kinase 2)
- RAB23 (RAB23, member RAS oncogene family)
- KRTAP22-2 (keratin associated protein 22-2)
- KRTAP19-4 (keratin associated protein 19-4)
- KRTAP19-1 (keratin associated protein 19-1)
- KRTAP20-2 (keratin associated protein 20-2)
- KRTAP19-3 (keratin associated protein 19-3)
- KRTAP19-7 (keratin associated protein 19-7)
- COPS7A (COP9 signalosome subunit 7A)
- KRTAP15-1 (keratin associated protein 15-1)
- KRTAP10-1 (keratin associated protein 10-1)
- KRTAP19-5 (keratin associated protein 19-5)
- GHITM (growth hormone inducible transmembrane protein)
- KRTAP22-1 (keratin associated protein 22-1)
- KRTAP6-1 (keratin associated protein 6-1)
- KRTAP21-2 (keratin associated protein 21-2)
- KRTAP6-3 (keratin associated protein 6-3)
- TECR (trans-2,3-enoyl-CoA reductase)
- ZNF271P (zinc finger protein 271, pseudogene)
- KRT32 (keratin 32)
- SGK1 (serum/glucocorticoid regulated kinase 1)
- KRTAP19-6 (keratin associated protein 19-6)
- KRTAP25-1 (keratin associated protein 25-1)
- KRTAP12-3 (keratin associated protein 12-3)
- KRTAP20-3 (keratin associated protein 20-3)
- GJB6 (gap junction protein beta 6)
- SAP18 (Sin3A associated protein 18)
- KRTAP10-8 (keratin associated protein 10-8)
- KRTAP5-7 (keratin associated protein 5-7)
- KRTAP24-1 (keratin associated protein 24-1)
- KRTAP5-4 (keratin associated protein 5-4)
- KRTAP12-4 (keratin associated protein 12-4)
- KRTAP10-10 (keratin associated protein 10-10)
- KRTAP20-4 (keratin associated protein 20-4)
- KRTAP12-2 (keratin associated protein 12-2)
- ALOX12B (arachidonate 12-lipoxygenase, 12R type)
- KRTAP5-2 (keratin associated protein 5-2)
- RNF4 (ring finger protein 4)
- KRT33B (keratin 33B)
- FRMD6 (FERM domain containing 6)
- KRTAP26-1 (keratin associated protein 26-1)
- TMEM45A (transmembrane protein 45A)
- SH3BGRL3 (SH3 domain binding glutamate rich protein like 3)
- KRTAP5-3 (keratin associated protein 5-3)
- KRTAP8-1 (keratin associated protein 8-1)
- KRTAP10-4 (keratin associated protein 10-4)
- KRTAP12-1 (keratin associated protein 12-1)
- USP15 (ubiquitin specific peptidase 15)
- KRTAP13-2 (keratin associated protein 13-2)
- KRTAP19-8 (keratin associated protein 19-8)
- KRTAP10-11 (keratin associated protein 10-11)
- NUCLEOLIN (nucleolin multifunctional protein)
- KRTAP10-5 (keratin associated protein 10-5)
- TYRP1 (tyrosinase related protein 1)
- KRTAP27-1 (keratin associated protein 27-1)
- KRTAP5-10 (keratin associated protein 5-10)
- KRTAP10-6 (keratin associated protein 10-6)
- KRTAP19-2 (keratin associated protein 19-2)
- ARL6IP5 (ARF like GTPase 6 interacting protein 5)
- KRTAP5-5 (keratin associated protein 5-5)
- KRTAP5-6 (keratin associated protein 5-6)
- KRTAP10-7 (keratin associated protein 10-7)
- SUGCT (succinyl-CoA:glutarate-CoA transferase)
- KRTAP13-1 (keratin associated protein 13-1)
- KRTAP10-3 (keratin associated protein 10-3)
